Transcription factor: ARNT (aryl hydrocarbon receptor nuclear translocator) (part 5 of 7)
Species: Homo sapiens
Database: UniBind robust binding sites
Method: ChIP-seq peaks with a well-placed motif match, within 1000 bases of a transcription start site; from most of the collection's experiments

Genes with a site, most supported first, continued:
ENSG00000290108, AC023137.1, HS1BP3, LOC100507562, ENSG00000224361, WDCP, FKBP1B, FAM228B, TP53I3, PFN4, ENSG00000276087, ITSN2, NCOA1, DNAJC27, DNAJC27-AS1, AC013267.2, EFR3B, DNMT3A, ENSG00000289567, ASXL2, RAB10, SELENOI, ADGRF3, CIMIP2C, CIB4,
SLC35F6, CENPA, MAPRE3, TMEM214, OST4, KHK, CGREF1, ABHD1, PREB, SLC5A6, ATRAID, CAD, UCN, MPV17, GTF3C2, GTF3C2-AS2, EIF2B4, SNX17, ZNF513, PPM1G, NRBP1, IFT172, GCKR, CCDC121, GPN1,
SUPT7L, SLC4A1AP, LINC01460, FOSL2-AS1, AC074011.1, RNA5SP89, PPP1CB, LOC100505774, TRMT61B, WDR43, CLIP4, AC105398.1, ALK, YPEL5, LCLAT1, RNA5SP90, EHD3, MEMO1, DPY30, ENSG00000288937, SPAST, SLC30A6, SLC30A6-DT, ENSG00000289727, BIRC6,
AL133243.2, TTC27, LOC100271832, RASGRP3, ENSG00000119812, AC012593.1, AC079352.1, VIT, STRN, HEATR5B, GPATCH11, EIF2AK2, ARL14EPP1, SULT6B1, CEBPZOS, NDUFAF7, CEBPZ, PRKD3, PRKD3-DT, QPCT, ENSG00000285925, LINC03063, ENSG00000290100, CDC42EP3, RMDN2,
AC009229.2, ATL2, LINC02613, ENSG00000271443, HNRNPLL, SOS1, MAP4K3, MAP4K3-DT, TMEM178A, THUMPD2, ENSG00000227028, HNRNPA1P57, LINC01913, EML4, EML4-AS1, ENSG00000232202, ZFP36L2, LINC01126, THADA, C1GALT1C1L, DYNC2LI1, LRPPRC, ENSG00000288707, PPM1B, ENSG00000273106,
ENSG00000285542, PREPL, CAMKMT, LINC01833, ENSG00000274547, SIX3, SIX3-AS1, SIX2, AC093833.1, AC009236.2, LINC01121, SRBD1, EPAS1, RHOQ, ATP6V1E2, PIGF, CRIPT, SOCS5, ENSG00000222005, ENSG00000239332, TTC7A, MCFD2, CALM2, ENSG00000273269, EPCAM,
ENSG00000234690, MSH2, MSH2-OT1, MSH6, PPP1R21, ENSG00000272663, STON1-GTF2A1L, STON1, GTF2A1L, NRXN1, NRXN1-DT, CHAC2, PSME4, ACYP2, CIMIP6, SPTBN1, EML6, RNU7-81P, RNU6-433P, RTN4, RPS27A, CLHC1, CCDC88A, CFAP36, PNPT1,
EFEMP1, CCDC85A, LOC100129434, FANCL, AC007250.1, ENSG00000233723, BCL11A, PAPOLG, REL, REL-DT, AHSA2P, USP34, USP34-DT, XPO1, LOC107985767, ENSG00000289855, CCT4, B3GNT2, EHBP1, OTX1, MDH1, ENSG00000289943, VPS54, AC012368.1, PELI1,
LGALSL, ENSG00000223935, AFTPH, ENSG00000260101, LINC02579, ENSG00000226756, ENSG00000288986, LINC01800, SLC1A4, CEP68, LINC02245, RAB1A, SPRED2, VTRNA2-2P, MEIS1, LINC01829, ETAA1, C1D, PNO1, DNAAF10, CNRIP1, ANTXR1, GFPT1, NFU1, AAK1,
ANXA4, GMCL1, AC016700.3, LINC01816, C2orf42, TIA1, PCYOX1, SNRPG, TIMCC, AC022201.2, TGFA, ENSG00000235035, VAX2, ATP6V1B1-AS1, TEX261, LOC105374796, ENSG00000258881, NAGK, AC007881.3, MCEE, MPHOSPH10, PAIP2B, ZNF638, DYSF, EXOC6B,
EMX1, RAB11FIP5, AC010913.1, SMYD5, PRADC1, CCT7, FBXO41, EGR4, ALMS1, ENSG00000285068, ALMS1P1, DUSP11, ENSG00000287250, STAMBP, TET3, AC073046.1, ENSG00000257800, AC073263.1, BOLA3, BOLA3-DT, MOB1A, ENSG00000279201, MTHFD2, AC073263.2, DCTN1,
ENSG00000234521, RTKN, INO80B, INO80B-WBP1, MOGS, AC005041.5, MRPL53, TTC31, CCDC142, PCGF1, AUP1, HTRA2, DOK1, SEMA4F, POLE4, TACR1, EVA1A, MRPL19, AC106874.1, DNAH6, ENSG00000186854, AC022210.2, KCMF1, ENSG00000290085, TCF7L1,
TGOLN2, ENSG00000290110, CAPG, SH2D6, AC062037.3, PARTICL, MAT2A, GGCX, VAMP8, RNF181, ENSG00000288858, TMEM150A, USP39, ATOH8, ST3GAL5, ENSG00000232504, POLR1A, PTCD3, IMMT, AC009309.1, REEP1, CD8A, KRCC1, THNSL2, FOXI3,
EIF2AK3, EIF2AK3-DT, RPIA, ANKRD36BP2, TEKT4, ENSG00000291025, MRPS5, ZNF514, ZNF2, ENSG00000289685, ZNF892, ENSG00000289370, KCNIP3, LINC03052, ENSG00000291126, ADRA2B, DUSP2, STARD7, ENSG00000204685, TMEM127, CIAO1, SNRNP200, AC021188.1, NCAPH, NEURL3,
CNNM4, CNNM3, ENSG00000289135, ANKRD39, SEMA4C, FAM178B, ANKRD36B, ACTR1B, LOC124900516, TMEM131, VWA3B, CNGA3, AC092675.2, INPP4A, UNC50, COA5, MGAT4A, CRACDL, TSGA10, AC079447.1, C2orf15, LIPT1, ENSG00000273155, TXNDC9, EIF5B,
AC018690.1, REV1, AFF3, AC092667.1, LONRF2, CHST10, PDCL3, LINC01849, ENSG00000289077, NPAS2, RPL31, AC016738.1, TBC1D8, TBC1D8-AS1, CNOT11, RNF149, MIR5696, ENSG00000281162, ENSG00000289167, IL18R1, SLC9A2, SLC67A2, TMEM182, ENSG00000230690, AC068057.1,
LOC124900520, ENSG00000234177, POU3F3, AC018730.1, LINC01159, ROSSALIND, GPR45, TSLIG2, ENSG00000272994, NCK2, UXS1, GCC2, LIMS1, GCC2-AS1, RANBP2, CCDC138, EDAR, SEPTIN10, SOWAHC, MTLN, BUB1, LOC105373554, BCL2L11, MIR4435-2HG, ANAPC1,
SLC30A6P1, TMEM87B, AC093675.1, FBLN7, ENSG00000278962, ZC3H8, ZC3H6, ENSG00000236555, TTL, POLR1B, AC012442.1, CKAP2L, ENSG00000232090, ENSG00000234174, RNU6-744P, SLC35F5, DPP10-AS3, ENSG00000236255, CCDC93, ENSG00000279227, ENSG00000226856, LINC01956, STEAP3, DBI, C2orf76,
SCTR-AS1, TMEM177, PTPN4, TMEM185B, RALB, ENSG00000289091, GLI2, TFCP2L1, RNU4ATAC, ENSG00000265451, CLASP1, NIFK-AS1, NIFK, TSN, CNTNAP5, CNTNAP5-DT, BIN1, MAP3K2, MAP3K2-DT, AC068282.2, IWS1, LIMS2, GPR17, WDR33, SAP130,
UGGT1, ENSG00000289982, HS6ST1, LINC01856, ENSG00000291116, SMPD4, MZT2B, TEKT4P3, PTPN18, AMER3, LOC124907890, ARHGEF4, ARHGEF4-AS1, PLEKHB2, ENSG00000204434, LINC03124, LYPD1, AC092623.1, MGAT5, MIR3679, CCNT2, ENSG00000224043, RAB3GAP1, R3HDM1, ZRANB3,
UBXN4, LCT-AS1, MCM6, AC068492.1, CXCR4, ENSG00000289974, SPOPL, ENSG00000228043, LRP1B, KYNU, AC013437.1, QTMAN, ENSG00000279166, ENSG00000232606, ENSG00000287115, ACVR2A, ORC4, MBD5, EPC2, KIF5C, LYPD6B, LYPD6, MMADHC, MMADHC-DT, RNU6-601P,
LOC105373682, RBM43, RIF1, ARL5A, STAM2, AC079790.2, FMNL2, ARL6IP6, PRPF40A, RPRM, KCNJ3, AC061961.1, NR4A2, GPD2, GALNT5, UPP2, ACVR1, AC013731.1, PKP4, CCDC148, PKP4-AS1, TANC1, ENSG00000226878, BAZ2B, ITGB6,
RBMS1, MIR4785, TANK, ENSG00000224467, LINC01806, PSMD14-DT, DPP4, ENSG00000230918, IFIH1, GCA, KCNH7, FIGN, GRB14, COBLL1, SCN2A, GALNT3, AC009495.3, ENSG00000254552, B3GALT1, AC073050.1, STK39, CERS6, LRP2, BBS5, ENSG00000251569,
FASTKD1, PPIG, ENSG00000213160, SSB, METTL5, UBR3, SP5, LINC01124, ERICH2, ENSG00000234350, TLK1, DCAF17, METTL8, CYBRD1, DYNC1I2, SLC25A12, HAT1, METAP1D, DLX1, ENSG00000288958, DLX2, DLX2-DT, ITGA6, AC078883.2, ENSG00000232788,
ENSG00000230104, RAPGEF4, RAPGEF4-AS1, MAP3K20, OLA1, SP9, CIRSR, SCRN3, GPR155, ENSG00000226853, AC010894.3, CHN1, ATP5MC3, HOXD1, HAGLR, MIR7704, LINC01116, LINC01117, AC074286.1, HNRNPA3, AC079305.3, MIR4444-1, IFT70B, RBM45, OSBPL6,
CHROMR, FKBP7, PLEKHA3, ENSG00000237298, SESTD1, ZNF385B, MIR1258, CWC22, UBE2E3, ENSG00000236153, NEUROD1, CERKL, ITPRID2, ENSG00000260742, DNAJC10, DUSP19, NUP35, ZNF804A, LOC105373780, ZC3H15, FAM171B, GULP1, WDR75, ENSG00000288866, SLC40A1,
ANKAR, HIBCH, MFSD6, NEMP2, NEMP2-DT, NAB1, AC006460.2, AC006460.1, GLS, AC005540.1, STAT1, STAT4-AS1, MYO1B, MYO1B-AS1, NABP1, ENSG00000288900, CAVIN2, ENSG00000233766, LINC01825, SLC39A10, STK17B, HECW2, CCDC150, ENSG00000282836, GTF3C3,
PGAP1, ANKRD44, ENSG00000225979, SF3B1, COQ10B, MOB4, MARS2, SATB2, FTCDNL1, C2orf69, LOC101927687, KCTD18, SGO2, ENSG00000237166, BZW1, BZW1-AS1, CLK1, ORC2, ENSG00000183308, NDUFB3, HYCC2, CFLAR-AS1, STRADB, TRAK2, TMEM237,
AC007279.2, ALS2, CDK15, FZD7, AC069148.1, SUMO1, NOP58, AC064836.3, BMPR2, ENSG00000289490, ICA1L, CARF, WDR12, CYP20A1, ENSG00000289294, ABI2, AC080075.1, RAPH1, PARD3B, PPIAP68, ENSG00000227946, INO80D, NDUFS1, EEF1B2, FASTKD2,
MDH1B, KLF7, MIR7845, ENSG00000229647, CREB1, ENSG00000223725, METTL21A, CCNYL1, AC083900.1, CRYGEP, IDH1, IDH1-AS1, PIKFYVE, PTH2R, MAP2, UNC80, KANSL1L, AC006994.2, ERBB4, IKZF2, AC079610.1, SPAG16, ENSG00000196096, BARD1, SNHG31,
ATIC, FN1, ENSG00000230695, PECR, TMEM169, MARCHF4, SMARCAL1, ENSG00000235042, IGFBP2, ENSG00000278004, DIRC3, MIR6809, TNS1-AS1, CXCR2, ARPC2, AAMP, PNKD, TMBIM1, CATIP-AS1, ENSG00000288819, USP37, CNOT9, PLCD4, BCS1L, ZNF142,
TTLL4, CYP27A1, WNT6, LOC124906119, CDK5R2, MIR375, CFAP65-AS1, CFAP65, NHEJ1, CNPPD1, ENSG00000290093, RETREG2, ZFAND2B, ABCB6, STK16, GLB1L, TUBA4A, TUBA4B, DNAJB2, MIR153-1, DNPEP, DNPEP-AS1, SPEG, GMPPA, AC053503.5,
ENSG00000227432, CHPF, TMEM198, OBSL1, INHA, SLC4A3, LOC124908064, LOC105373888, ENSG00000231802, AC008281.1, EPHA4, AC079834.2, CT75, RNF228, SGPP2, FARSB, MOGAT1, ACSL3, AP1S3, WDFY1, ENSG00000286239, SERPINE2, ENSG00000224826, CUL3, CCDC195,
DOCK10, ENSG00000289265, ENSG00000279015, IRS1, AC010735.2, RHBDD1, ENSG00000290086, COL4A4, COL4A3, MFF, MFF-DT, LINC01807, LOC124907995, TRIP12, FBXO36, SLC16A14, SP140L, ENSG00000279964, SP100, ITM2C, ENSG00000235013, C2orf72, PSMD1, ARMC9, NUCLEOLIN,
LINC00471, AC017104.6, NMUR1, ENSG00000289018, MIR1244-1, COPS7B, PDE6D, NPPC, DIS3L2, ENSG00000204121, AC068134.2, EIF4E2, TIGD1, MIR5001, EFHD1, GIGYF2, RNU6-107P, ATG16L1, DGKD, AC114812.2, UGT1A1, HJURP, AC005538.3, ARL4C, SH3BP4,
AGAP1-IT1, GBX2, GBX2-AS1, LOC93463, COPS8, COPS8-DT, MLPH, ENSG00000289261, RAB17, RAB17-DT, LRRFIP1, RAMP1, UBE2F, UBE2F-SCLY, SCLY, ESPNL, ERFE, ILKAP, HES6, PER2, ENSG00000283635, IFT54, LINC01940, HDAC4, HDAC4-AS1,
NDUFA10, COPS9, AC124861.1, GPC1, MIR149, GPC1-AS1, ANKMY1, AC124862.1, DUSP28, RNPEPL1, CAPN10, CAPN10-DT, ENSG00000219159, KIF1A, AGXT, CROCC2, SNED1, AC093585.1, PPP1R7, PASK, HDLBP, SEPTIN2, FARP2, STK25, ENSG00000289555,
BOK, LOC105373974, THAP4, ATG4B, ING5, D2HGDH, AC114730.1, AL034548.1, ZCCHC3, NRSN2-AS1, SOX12, RBCK1, TBC1D20, SRXN1, SCRT2, ENSG00000270299, FAM110A, ANGPT4, PSMF1, AL110114.1, ENSG00000215388, TMEM74B, ENSG00000274269, RAD21L1, SDCBP2,
SDCBP2-AS1, FKBP1A, ENSG00000274322, MIR6869, SIRPA, AL117335.1, PDYN-AS1, PDYN, ZNF343, ENSG00000256566, NOP56, MIR1292, IDH3B, ENSG00000228293, EBF4, PCED1A, VPS16, PTPRA, MRPS26, LZTS3, ENSG00000289183, DDRGK1, ITPA, ENSG00000289494, SLC4A11,
AL109976.1, DNAAF9, ATRN, ADAM33, SIGLEC1, HSPA12B, ADISSP, SPEF1, CDC25B, CENPB, LINC01730, AP5S1, MAVS, PANK2, ENSG00000229539, MIR103A2, RPL21P2, SMOX, ADRA1D, PRNP, PRND, AL133396.2, RASSF2, ENSG00000252096, SLC23A2,
PCNA, CDS2, PROKR2, LINC00654, ENSG00000233578, SHLD1, TRMT6, MCM8, ENSG00000286235, FERMT1, SYNCRIPP1, TMX4, ENSG00000229766, ENSG00000182621, PLCB4, PAK5, ANKEF1, SNAP25, SNAP25-AS1, MKKS, SLX4IP, AL050403.2, JAG1, AL161938.1, BTBD3,
ISM1, TASP1, ESF1, NDUFAF5, SEL1L2, MACROD2, RPS3P1, RNU6-115P, KIF16B, ENSG00000273998, SNRPB2, AL034428.1, RRBP1, BANF2, SNX5, MGME1, OVOL2, AL160411.1, KAT14, PET117, ZNF133, DZANK1, POLR3F, SEC23B, DTD1,
RNU6ATAC34P, LINC00652, LCDR, SLC24A3, ENSG00000287430, AL136090.1, RIN2, AL121761.1, CFAP61, CRNKL1, AL049648.1, RALGAPA2, AL121759.2, KIZ, XRN2, AL117332.1, NKX2-4, LOC105372558, NKX2-2, ENSG00000289590, ENSG00000233492, THBD, CD93, NXT1, GZF1,
NAPB, ENSG00000204662, CST9LP2, CST3, ENSG00000290390, SYNDIG1, CST7, APMAP, AL035661.2, ACSS1, ENTPD6, ENSG00000279322, PYGB, ENSG00000227379, ABHD12, GINS1, NANP, ZNF337-AS1, ENSG00000236542, ENSG00000282870, LOC110467521, ENSG00000282995, DUX4L37, FRG1BP, ENSG00000290901,
DEFB122, REM1, DEFB124, HM13, MCTS2, HM13-IT1, HM13-AS1, ID1, ENSG00000289875, COX4I2, BCL2L1-AS1, BCL2L1, TPX2, ENSG00000289492, TTLL9, DUSP15, RNU1-94P, PDRG1, TM9SF4, POFUT1, PLAGL2, ASXL1, ENSG00000286311, COMMD7, ENSG00000285382,
MAPRE1, BPIFB2, BPIFB6, BPIFA4P, SNTA1, CBFA2T2, ACTL10, E2F1, PXMP4, ZNF341, LOC124904890, CHMP4B, ZNF341-AS1, EIF2S2, XPOTP1, AHCY, ITCH, ENSG00000289720, CDC42P1, DYNLRB1, PIGU, TP53INP2, NCOA6, ACSS2, MYH7B,
GSS, TRPC4AP, EDEM2, AL356652.1, MMP24, MMP24OS, EIF6, ENSG00000235214, SACK1C, UQCC1, GDF5, CEP250, ENSG00000242507, ERGIC3, SPAG4, CPNE1, RBM12, RBM39, ENSG00000289872, PHF20, SCAND1, AL035420.1, NORAD, EPB41L1, AAR2,
DLGAP4, MYL9, TGIF2, DLGAP4-AS1, TGIF2-RAB5IF, RAB5IF, NDRG3, DSN1, MTCL2, SAMHD1, RBL1, AL136172.1, MROH8, RPN2, MANBAL, AL034422.1, SRC, BLCAP, AL109614.1, CTNNBL1, VSTM2L, TTI1, RPRD1B, AL359555.2, BPI,
SNHG17, SNORA71D, SNHG11, ACTR5, DHX35, ENSG00000261431, AL023803.3, MAFB, TOP1, PLCG1, PLCG1-AS1, ZHX3, LPIN3, EMILIN3, CHD6, NEFHP2, ENSG00000233711, SRSF6, ENSG00000288000, RNU6-1251P, L3MBTL1, LOC107985380, IFT52, Z98752.4, MYBL2,
OSER1, OSER1-DT, FITM2, HNF4A-AS1, ENSG00000168746, TTPAL, ADA, LINC01260, KCNK15, AL118522.1, RIMS4, YWHAB, AL008725.1, PABPC1L, STK4, STK4-DT, ENSG00000233352, LOC105372630, SLPI, SDC4, SYS1, SYS1-DBNDD2, AL031663.3, RPL5P2, SPINT3,
WFDC10A, WFDC13, UBE2C, TNNC2, SNX21, ZSWIM1, CTSA, NEURL2, PCIF1, AL162458.1, ZNF335, SLC12A5, SLC12A5-AS1, NCOA5, RPL13P2, CDH22, SLC35H1, LOC124904917, ELMO2, ENSG00000215452, ZNF334, TP53RK, ENSG00000271784, SLC2A10, RPL13P14,
ENSG00000289895, ENSG00000224565, RNU6-563P, NCOA3, SULF2, ENSG00000276923, ENSG00000289072, PREX1, ARFGEF2, CSE1L, CSE1L-DT, ZFAS1, ENSG00000283529, ENSG00000290421, B4GALT5, RNU6-919P, SLC9A8, SPATA2, RNF114, SNAI1, UBE2V1, PEDS1-UBE2V1, PEDS1, LINC01273, CEBPB,
CEBPB-AS1, PELATON, PTPN1, AL133230.1, PARD6B, ADNP, ADNP-AS1, DPM1, MOCS3, RPSAP1, NFATC2, RNU7-6P, ZFP64, LINC01524, TSHZ2, ENSG00000231703, ZNF217, RNU7-14P, AC006076.1, ENSG00000236352, BCAS1, CYP24A1, DOK5, AL160413.1, RNA5SP487,
MC3R, MIMS2, AURKA, CSTF1, RTF2, AL109806.2, LINC01716, TFAP2C, BMP7, LOC112268270, RAE1, RBM38, AL109955.2, ENSG00000124097, PMEPA1, NKILA, ENSG00000291067, RAB22A, VAPB, STX16, STX16-NPEPL1, ENSG00000215440, AL132655.2, MIR296, GNAS-AS1,
AL121917.2, PRELID3B, AL035250.1, AL035250.2, PHACTR3, PHACTR3-AS1, SYCP2, PPP1R3D, FAM217B, ENSG00000228340, MIR4533, ENSG00000276627, ENSG00000289577, CDH4-AS2, TAF4, LOC105372705, HRH3, ADRM1, LAMA5, RPS21, RPS21-DT, CABLES2, RBBP8NL, LOC105372710, GATA5,
ENSG00000174403, MIR1-1HG, RPL7P3, SLCO4A1, AL357033.1, AL357033.3, SLCO4A1-AS1, ENSG00000223669, MRGBP, OGFR, TCFL5, DIDO1, GID8, AL096828.6, AL096828.5, MIR124-3, YTHDF1, BIRC7, MIR3196, NKAIN4, ARFGAP1, COL20A1, ENSG00000222439, LOC100130587, EEF1A2,
PPDPF, PTK6, GMEB2, MHENCR, STMN3, ARFRP1, ZGPAT, ENSG00000273154, SLC2A4RG, ENSG00000279610, ENSG00000268858, TPD52L2, ENSG00000290226, DNAJC5, UCKL1, SAMD10, PRPF6, TCEA2, OPRL1, RGS19, LKAAEAR1, LOC102724023, ENSG00000286091, ANKRD20A11P, RBM11,
ABCC13, HSPA13, ASMER1, NRIP1, AJ009632.2, MIR99AHG, CXADR, C21orf91, MIR548X, ENSG00000230198, NCAM2, D21S2088E, ENSG00000279534, MIR155HG, MIR155, MRPL39, APP-DT, ADAMTS1, HEMK2, LTN1, RWDD2B, USP16, AF129075.2, AF129075.3, CCT8,
LINC00189, ENSG00000156273, CLDN8, TIAM1, TIAM1-AS1, SOD1, ENSG00000234509, SCAF4, HUNK, MIS18A, EVA1C, RNA5SP490, CFAP298, CFAP298-TCP10L, SYNJ1, PAXBP1-AS1, LINC01690, OLIG1, AP000282.1, IFNAR2, IFNAR2-IL10RB, ENSG00000223799, IL10RB, IFNAR1, ENSG00000289238,
IFNGR2, ENSG00000289939, GART, SON, DONSON, ATP5PO, SLC5A3, MRPS6, ENSG00000272657, AP000317.1, RCAN1, ENSG00000288711, CLIC6, LINC00160, LINC01426, RUNX1-AS1, AF015720.1, SETD4, ENSG00000236677, CBR1, ENSG00000289001, CBR3, CBR3-AS1, DOP1B, MORC3,
AP000692.2, CHAF1B, CLDN14, ENSG00000223741, AP000696.2, SIM2, HLCS, HLCS-AS1, RIPPLY3, TTC3, PIGP, DSCR9, ENSG00000289538, KCNJ15, ERG, ENSG00000205622, ENSG00000288266, ENSG00000235701, ENSG00000276873, PSMG1, HMGN1, GET1, GET1-SH3BGR, LCA5L, SH3BGR,
B3GALT5-AS1, AF064860.1, PCP4, DSCAM-AS1, BACE2, MIR3197, MX1, ENSG00000227702, PRDM15, AP001619.1, C2CD2, ZNF295-AS1, ZBTB21, ENSG00000289322, ABCG1, RSPH1, RSPH1-DT, SLC37A1, LINC01671, PDE9A-AS1, WDR4, NDUFV3, ENSG00000237864, AP001046.1, LINC01679,
HSF2BP, RRP1B, CSTB, TMEM97P1, RRP1, AATBC, AGPAT3, TRAPPC10, CFAP410, AP001062.2, ENSG00000230061, LRRC3, LRRC3-DT, MTND5P1, ENSG00000274225, ENSG00000228709, ENSG00000182912, KRTAP10-3, KRTAP10-4, KRTAP10-5, KRTAP10-9, KRTAP10-10, KRTAP12-3, KRTAP12-2, ENSG00000236382,
UBE2G2, ENSG00000236519, SUMO3, PTTG1IP, ENSG00000289009, ITGB2-AS1, SLX9, LINC01547, POFUT2, ENSG00000223768, ENSG00000288842, ENSG00000289448, COL18A1, ENSG00000273796, MIR6815, SLC19A1, ENSG00000288885, ENSG00000205424, LOC101928796, COL6A1, AP001476.1, AP001476.3, COL6A2, LSS, MCM3AP-AS1,
MCM3AP, YBEY, C21orf58, PCNT, DIP2A, ENSG00000289421, S100B, ENSG00000289511, FRG1FP, AP000547.3, TPTEP1, IL17RA, TMEM121B, LINC01664, ADA2, CECR2, AC007666.2, BCL2L13, ATP6V1E1, BID, MICAL3, PEX26, AC016027.1, ENSG00000288683, TUBA8,
USP18, AC007326.2, AC004471.1, DGCR2, ENSG00000260924, ENSG00000289481, SLC25A1, CLTCL1, ENSG00000287146, HIRA, MRPL40, UFD1-AS1, C22orf39, SEPTIN5, SEPT5-GP1BB, GNB1L, RTL10, ENSG00000289960, COMT, TXNRD2, MIR4761, ARVCF, TANGO2, DGCR8, MIR3618,
MIR1306, TRMT2A, RANBP1, ZDHHC8, LINC00896, RTN4R, PRODHLP, DGCR6L, AC007663.3, ZNF74, KLHL22, MED15, TMEM191A, SNAP29, PI4KA, ENSG00000285314, LZTR1, AC002470.1, THAP7, THAP7-AS1, P2RX6, ENSG00000284130, LRRC74B, ENSG00000206145, ENSG00000290799,
YDJC, SDF2L1, ENSG00000284630, MAPK1, PPM1F, ENSG00000224086, TOP3B, ENSG00000227710, ENSG00000236323, IGLV3-21, ENSG00000275772, IGLJ4, IGLC4, GNAZ, RSPH14, RAB36, BCR, BCRP8, ENSG00000275609, GUSBP11, ENSG00000290440, ZNF70, MIF, SPECC1L, ENSG00000215464,
SPECC1L-ADORA2A, ADORA2A, GUCD1, SNRPD3, GGT1, SGSM1, AL022323.2, LRP5L, CRYBB2P1, GRK3, GRK3-AS1, ASPHD2, HPS4, SRRD, TFIP11, TFIP11-DT, ENSG00000277941, Z99774.1, MIATNB, ENSG00000276991, ENSG00000231369, LINC01638, AL020994.1, AL050402.1, MN1,
CCDC117, KREMEN1, EMID1, GAS2L1, AP1B1, ENSG00000290778, THOC5, NIPSNAP1, NF2, CABP7, CABP7-DT, ZMAT5, UQCR10, AC004882.3, LIF, LIF-AS2, CASTOR1, TBC1D10A, SF3A1, CCDC157, RNF215, MTFP1, GAL3ST1, PES1, DUSP18,
OSBP2, MORC2, TUG1, SMTN, RNF185, MIR3928, DRG1, EIF4ENIF1, AL096701.4, SFI1, PISD, PRR14L, YWHAH, YWHAH-AS1, ENSG00000230866, RFPL2, SLC5A4-AS1, FBXO7, TIMP3, LINC01399, Z82244.2, HMOX1, RASD2, ENSG00000288777, MB,
APOL6, MIR6819, MYH9-DT, AL022313.2, FOXRED2, EIF3D, AL022313.4, CACNG2, ENSG00000234688, CSF2RB, MPST, TST, ENSG00000287236, KCTD17, ENSG00000231467, ENSG00000235237, SSTR3, CYTH4, ELFN2, CARD10, AL022315.1, CDC42EP1, GGA1, PDXP-DT, PDXP,
LGALS1, ENSG00000100101, NOL12, H1-0, GCAT, POLR2F, C22orf23, POLR2F-AS1, AL031587.4, PICK1, PLA2G6, MAFF, TMEM184B, CSNK1E, TPTEP2-CSNK1E, ENSG00000291015, KCNJ4, KDELR3, DDX17, DMC1, CBY1, FAM227A, JOSD1, GTPBP1, SUN2,
DNAL4, CBX6, APOBEC3B, LOC101927202, APOBEC3H, CBX7, PDGFB, LOC124905119, RPL3, SNORD43, SYNGR1, ATF4, TNRC6B, ENSG00000261202, RPL7P52, ADSL, ENSG00000284431, SGSM3, MRTFA, SLC25A17, ST13, XPNPEP3, RBX1, EP300-AS1, L3MBTL2,
RANGAP1, ZC3H7B, TEF, ACO2, TOB2, ENSG00000289841, POLR3H, CSDC2, LOC105373044, PMM1, DESI1, XRCC6, SNU13, C22orf46P, CCDC134, SREBF2, ENSG00000184068, CENPM, SEPTIN3, NAGA, Z99716.2, TCF20, ENSG00000182057, LINC01315, LOC101927344,
SERHL, RRP7A, SERHL2, RRP7BP, POLDIP3, Z93241.1, RNU12, CYB5R3, A4GALT, ARFGAP3, PACSIN2, TTLL1, BIK, MCAT, TSPO, Z82214.1, SCUBE1, EFCAB6, EFCAB6-DT, PNPLA3, PARVB, RTL6, PRR5, PRR5-ARHGAP8, ARHGAP8,
PHF21B, NUP50, NUP50-DT, KIAA0930, AL008718.2, UPK3A, SIRAL2, SMC1B, RIBC2, FBLN1, WNT7B, LOC730668, ENSG00000231711, ENSG00000182257, ENSG00000241990, AL121672.3, ENSG00000235159, ENSG00000289044, ENSG00000197182, MIR4763, MIRLET7B, PPARA, FP325332.1, CDPF1, ENSG00000289858,
TTC38, GTSE1, GTSE1-DT, CELSR1, ENSG00000288754, LINC02925, CERK, LINC01644, LINC00898, EPIC1, Z97192.1, Z97192.3, MIR3667HG, ENSG00000226954, BRD1, ZBED4, ALG12, CRELD2, BX539320.1, MIR6821, MLC1, MOV10L1, PANX2, TRABD, AL022328.3,
SELENOO, TRABD-AS1, TUBGCP6, ENSG00000288871, HDAC10, MAPK12, MAPK11, PLXNB2, CR559946.1, PPP6R2, ADM2, NCAPH2, LMF2, SCO2, TYMP, CIMAP1B, CHKB, CHKB-DT, MAPK8IP2, ARSA, ENSG00000289244, ENSG00000251322, RPS8P6, LINC01266, IL5RA,
TRNT1, CRBN, LRRN1, SETMAR, AC023483.1, ITPR1, ITPR1-DT, LOC124906209, EDEM1, AC026202.2, AC026202.3, GRM7-AS3, ENSG00000227110, LMCD1, OXTR, RAD18, SRGAP3, SRGAP3-AS4, SETD5, THUMPD3-AS1, ENSG00000235338, OGG1, CAMK1, TADA3, ARPC4,
ARPC4-TTLL3, TTLL3, RPUSD3, JAGN1, IL17RC, ENSG00000288550, CRELD1, PRRT3-AS1, PRRT3, EMC3, ENSG00000291224, ENSG00000180385, FANCD2, ENSG00000291078, VHL, IRAK2, TATDN2, ENSG00000289763, SEC13, ENSG00000224771, SLC6A11, SLC6A1, ATG7, CSTBP1, VGLL4,
MKRN2, CRIP1P1, CAND2, RPL32, ENSG00000250939, IQSEC1, ENSG00000231362, NUP210, ENSG00000223398, HDAC11, HDAC11-AS1, FBLN2, LINC00620, FGD5P1, CHCHD4, TMEM43, ENSG00000228242, ENSG00000290044, RHBDF1P1, CCDC174, NR2C2, FGD5-AS1, MRPS25, RBSN, ENSG00000289750,
CAPN7, COL6A4P1, SH3BP5, EAF1, METTL6, MIR4270, COLQ, AC090945.1, GALNT15, DPH3, OXNAD1, RFTN1, PLCL2, TBC1D5, LOC105376975, SATB1, ENSG00000228956, ENSG00000287069, RAB5A, EFHB, KAT2B, SGO1, ENSG00000231304, ZNF385D, UBE2E2,
UBE2E2-DT, UBE2E1, ENSG00000223791, RPL15, THRB, ENSG00000228791, ENSG00000265028, TOP2B, MIR4442, NEK10, AC099535.2, SLC4A7, ENSG00000271943, ENSG00000272282, CMC1, AZI2, ZCWPW2, ENSG00000283563, RBMS3, RBMS3-AS3, ENSG00000287774, TGFBR2, GADL1, STT3B, ENSG00000288926,
OSBPL10, ZNF860, LOC124900559, GPD1L, CMTM8, AC097639.1, CMTM7, CMTM6, DYNC1LI1, GLB1, TMPPE, CRTAP, SUSD5, FBXL2, LOC124909362, RNU7-110P, UBP1, CLASP2, ARPP21, ARPP21-AS1, TRANK1, MLH1, EPM2AIP1, LRRFIP2, GOLGA4,
GOLGA4-AS1, RNU7-73P, CTDSPL, ITGA9-AS1, ENSG00000290076, VILL, PLCD1, ACAA1, MYD88, XYLB, ACVR2B, ACVR2B-AS1, EXOG, SCN5A, GORASP1, TTC21A, SLC25A38, AC104850.2, AC099332.1, AC092058.1, MYRIP, EIF1B, ENTPD3-AS1, ENSG00000223797, RPL14,
AC099541.1, CTNNB1, ULK4, TRAK1, CCK, AC018358.1, ENSG00000231280, SS18L2, SEC22C, ENSG00000289558, NKTR, CCDC13, HIGD1A, ENSG00000280571, AC099329.1, ZNF662, GASK1A, POMGNT2, SNRK, ANO10, ABHD5, ENSG00000271192, TCAIM, AC104187.1, ZNF445,
ZNF852, ZKSCAN7, ENSG00000186448, ENSG00000233509, ENSG00000236869, ZNF502, ZNF501, KIAA1143, KIF15, TMEM42, MIR564, EXOSC7, ZDHHC3, CLEC3B, CDCP1, LIMD1, SACM1L, ENSG00000230530, SLC6A20, ENSG00000288720, LZTFL1, AC099782.2, FYCO1, ENSG00000288717, ENSG00000226933,
AC104304.3, ALS2CL, TMIE, MYL3, CCDC12, NBEAL2, SETD2, ENSG00000227398, PTPN23, PTPN23-DT, SCAP, ELP6, CSPG5, SMARCC1, DHX30, ZNF589, PLXNB1, CCDC51, TMA7, ENSG00000164053, AC134772.1, SHISA5, UCN2, UQCRC1, SLC26A6,
CELSR3, ENSG00000228350, IP6K2, PRKAR2A, PRKAR2A-AS1, P4HTM, LOC124909376, WDR6, DALRD3, NDUFAF3, IMPDH2, AC137630.3, QRICH1, ENSG00000290315, LAMB2, CCDC71, KLHDC8B, USP4, RHOA, TCTA, ENSG00000290318, NICN1, ENSG00000283189, DAG1, BSN,
BSN-DT, APEH, RNF123, MST1, GMPPB, IP6K1, INKA1, TRAIP, MST1R, AC105935.1, RBM6, RBM5, SEMA3F, SLC38A3, GNAI2, LINC03143, SEMA3B, ENSG00000232352, MIR6872, IFRD2, HYAL3, NAA80, HYAL2, RASSF1, RASSF1-AS1,
ZMYND10, NPRL2, CYB561D2, ENSG00000272104, RNA5SP131, CACNA2D2, C3orf18, HEMK1, AC096920.1, CISH, MAPKAPK3, ENSG00000273356, DOCK3, MIR4787, MANF, ENSG00000288988, RBM15B, DCAF1, TEX264, LOC124906237, PARP3, RRP9, PCBP4, ABHD14B, ENSG00000272762,
ABHD14A-ACY1, ABHD14A, ACY1, RPL29, DUSP7, POC1A, ALAS1, TWF2-DT, TWF2, PPM1M, WDR82, GLYCTK, PHF7, BAP1, TNNC1, NISCH, NT5DC2, UQCC5, GNL3, PBRM1, NEK4, STIMATE, STIMATE-MUSTN1, PRKCD, AC097015.1,
TKT, DCP1A, CACNA1D, CHDH, IL17RB, ACTR8, SELENOK, ENSG00000289063, CACNA2D3-AS1, WNT5A, WNT5A-AS1, AC121764.1, ERC2, CCDC66, TASOR, ARHGEF3, AC097358.2, IL17RD, ENSG00000174840, AC092418.2, ARF4, ENSG00000272146, DENND6A, DENND6A-DT, SLMAP,
FLNB, ABHD6, RPP14, HTD2, PXK, PDHB, ACOX2, FAM3D-AS1, CFAP20DC, ENSG00000243295, FHIT, PTPRG, CEP15, PTPRG-AS1, CADPS, THOC7, ATXN7, SCAANT1, ENSG00000239926, MAGI1-IT1, MAGI1, SLC25A26, LRIG1, KBTBD8, AC020655.1,
SUCLG2, SUCLG2-DT, EOGT, ENSG00000244513, TMF1, UBA3, FRMD4B, ENSG00000240265, HMGB1P36, FOXP1, ENSG00000270562, PROK2, LOC105377156, AC112219.2, LINC00877, LOC124909396, SHQ1, GXYLT2, PPP4R2, PDZRN3, PDZRN3-AS1, ENSG00000278934, CNTN3, FAM86DP, LINC02018,
LINC00960, ROBO1, LINC02050, LINC02025, LINC00971, CHMP2B, MIR4795, C3orf38, EPHA3, PROS1, ARL13B, STX19, NSUN3, DHFR2, MTHFD2P1, EPHA6, LOC124909397, ARL6, CRYBG3, ENSG00000282527, RIOX2, AC026100.1, LOC105373999, DCBLD2, AC091212.1,
COL8A1, ENSG00000184220, FILIP1L, NIT2, TOMM70, LNP1, TMEM45A, ADGRG7, TFG, ABI3BP, TRMT10C, PCNP, ZBTB11, ZBTB11-AS1, CEP97, NXPE3, ALCAM, CBLB, ENSG00000288848, ENSG00000242759, DUBR, CSP2, AC063944.3, LINC01990, BBX,
LINC00635, CD47, HHLA2, RNU6-1236P, NECTIN3, ENSG00000242242, NECTIN2P1, PHLDB2, AC117509.1, ABHD10, TMPRSS7, MIR567, SLC35A5, ATG3, CCDC80, GTPBP8, AC074044.1, RMP64, NEPRO-AS1, LINC02044, BOC, SPICE1, ENSG00000285943, SIDT1, USF3,
NAA50, ATP6V1A, AC108693.2, GRAMD1C, ZDHHC23, AC128687.2, QTRT2, CCDC191, ZBTB20-AS1, ZBTB20, ENSG00000288896, AC092468.1, LSAMP, IGSF11, B4GALT4, ARHGAP31-AS1, TMEM39A, POGLUT1, TIMMDC1, ENSG00000272662, ADPRH, ENSG00000272967, PLA1A, COX17, CFAP91,
ENSG00000285585, GSK3B-DT, GPR156, NDUFB4, POLQ, GOLGB1, ENSG00000288868, EAF2, IQCB1, ILDR1, CASR, ENSG00000275348, KPNA1, LOC107984000, PARP15, HSPBAP1, SLC49A4, SEMA5B, PDIA5, SEC22A, ADCY5, HACD2, ENSG00000239523, MYLK, CCDC14
